Gene group: Carbon-nitrogen ligases, with glutamine as amido-n-donor (CNLIG-G)
Species: Drosophila melanogaster
Database: FlyBase gene groups
Identifier: FBgg0000841
Parent terms: subgroup of Carbon-nitrogen ligases (CNLIG)

Members (8):
GatB, bur, r, Pfas, GatA, AsnS, CG17486, Nadsyn
